endolysosome membrane
Sus scrofa, Gene Ontology annotations

The lipid bilayer surrounding an endolysosome. An endolysosome is a transient hybrid organelle formed by fusion of a late endosome with a lysosome.

Identifier: GO:0036020
Synonyms: endolysosomal membrane
Parent terms: is a lysosomal membrane; is a endosome membrane; part of endolysosome
Aspect: cellular component
Evidence codes: IEA electronic annotation

Genes annotated directly (2):
- RNF167 (ring finger protein 167): is active in, IEA
- STING1 (stimulator of interferon response cGAMP interactor 1): is active in, IEA

Genes annotated directly: located in, IEA (4):
- TASL (TLR adaptor interacting with endolysosomal SLC15A4)
- SLC15A4 (solute carrier family 15 member 4)
- TPCN2 (two pore segment channel 2)
- ABCB6 (ATP binding cassette subfamily B member 6)
